# brown fat cell proliferation

Organism: Mus musculus
Source: Gene Ontology annotations
Aspect: biological process
Evidence codes: IEA electronic annotation; IMP mutant phenotype

The multiplication or reproduction of brown fat cells by cell division, resulting in the expansion of their population. A brown fat cell is a fat cell found the thermogenic form of adipose tissue found in newborns of many species.

Genes annotated directly (2):
- Dio3 (deiodinase, iodothyronine type III): involved in, IEA
- Sqstm1 (sequestosome 1): involved in, IMP (part of temperature homeostasis; part of energy homeostasis) PMID:32385399

Identifier: GO:0070342
Synonyms: brown adipocyte proliferation; brown adipose cell proliferation
Parent terms: is a fat cell proliferation
